Phenotype: abnormal trabecula carnea morphology
Species: Mus musculus
Database: Mouse Genome Informatics, Mammalian Phenotype annotations of single-gene genotypes
Description: any structural anomaly of the supporting bundles of muscular fibers lining the walls of the ventricles of the heart
Identifier: MP:0004067
Synonyms: abnormal columnae carneae morphology; abnormal fleshy beams; abnormal ventricular trabeculae morphology
Parent terms: is a abnormal myocardial trabeculae morphology; is a abnormal ventricle myocardium morphology
Child terms with annotated genes: trabecula carnea hypoplasia (46); absent trabeculae carneae (13)

Genes whose perturbation gives this phenotype (20):
- Abl1 (Abl proto-oncogene 1, non-receptor tyrosine kinase): Abl1<tm1Mlg>/Abl1<tm1Mlg> PMID:20080568
- Acvrl1 (activin A receptor, type II-like 1): Acvrl1<tm1Dgen>/Acvrl1<tm1Dgen> PMID:22783020
- Adam17 (a disintegrin and metallopeptidase domain 17): Adam17<tm1Imx>/Adam17<tm1Imx> PMID:14499647
- Csde1 (cold shock domain containing E1, RNA binding): Csde1<tm1Fda>/Csde1<tm1Fda> PMID:28386023
- Egln1 (egl-9 family hypoxia-inducible factor 1): Egln1<tm1Fong>/Egln1<tm1Fong> PMID:16966370
- Fgfr2 (fibroblast growth factor receptor 2): Fgfr2<tm3Dsn>/Fgfr2<tm3Dsn> PMID:16687131
- Fkbp1a (FK506 binding protein 1a): Fkbp1a<tm1Zuk>/Fkbp1a<tm1Zuk> PMID:9461216
- Gja1 (gap junction protein, alpha 1): Gja1<tm1Kdr>/Gja1<tm1Kdr> PMID:7892609; Gja1<tm2(Gjb1)Kwi>/Gja1<tm2(Gjb1)Kwi> PMID:10996788; Gja1<tm1.1Gfi>/Gja1<tm1.1Gfi> PMID:16624854
- Hspb7 (heat shock protein family B (small) member 7): Hspb7<tm1.2Chen>/Hspb7<tm1.2Chen> PMID:29078393
- Nkx2-5 (NK2 homeobox 5): Nkx2-5<tm1.1Burg>/Nkx2-5<tm1.1Burg> PMID:28302382; Nkx2-5<em1Dsr>/Nkx2-5<em1Dsr> PMID:31147515
- Rb1cc1 (RB1-inducible coiled-coil 1): Rb1cc1<tm1.2Guan>/Rb1cc1<tm1.2Guan> PMID:17015619
- Scn5a (sodium channel, voltage-gated, type V, alpha): Scn5a<tm1Agrc>/Scn5a<tm1Agrc> PMID:11972032
- Smad7 (SMAD family member 7): Smad7<tm1.1Shou>/Smad7<tm1.1Shou> PMID:18952608
- Srsf5 (serine and arginine-rich splicing factor 5): Srsf5<em1Nju>/Srsf5<em1Nju> PMID:34622152
- Thap11 (THAP domain containing 11): Thap11<em1Poche>/Thap11<em1Poche> PMID:35013307
- Tmem100 (transmembrane protein 100): Tmem100<tm1.1Ysai>/Tmem100<tm1.1Ysai> PMID:22783020
- Trim37 (tripartite motif-containing 37): Trim37<Gt(RRO307)Byg>/Trim37<Gt(RRO307)Byg> PMID:27044324
- Wdfy3 (WD repeat and FYVE domain containing 3): Wdfy3<Tn(pb-Act-RFP)1.1Zhu>/Wdfy3<Tn(pb-Act-RFP)1.1Zhu> PMID:30428088
- Xirp1 (xin actin-binding repeat containing 1): Xirp1<tm1Jl>/Xirp1<tm1Jl> PMID:17766470; Xirp1<tm1Jl>/Xirp1<+> PMID:17766470
- Xirp2 (xin actin-binding repeat containing 2): Xirp2<tm1Jl>/Xirp2<tm1Jl> PMID:20360251

Further genes annotated to more specific terms (57):
- Ankrd17 (ankyrin repeat domain 17)
- Bmp10 (bone morphogenetic protein 10)
- Calr (calreticulin)
- Csnk2a1 (casein kinase 2, alpha 1 polypeptide)
- Dll4 (delta like canonical Notch ligand 4)
- Ep300 (E1A binding protein p300)
- Erbb2 (erb-b2 receptor tyrosine kinase 2)
- Erbb4 (erb-b2 receptor tyrosine kinase 4)
- Fadd (Fas associated via death domain)
- Fgf16 (fibroblast growth factor 16)
- Foxh1 (forkhead box H1)
- Gjc1 (gap junction protein, gamma 1)
- Grk2 (G protein-coupled receptor kinase 2)
- Gys1 (glycogen synthase 1, muscle)
- Hand2 (heart and neural crest derivatives expressed 2)
- Has2 (hyaluronan synthase 2)
- Htr2b (5-hydroxytryptamine (serotonin) receptor 2B)
- Itgav (integrin alpha V)
- Jarid2 (jumonji and AT-rich interaction domain containing 2)
- Jup (junction plakoglobin)
- Lats2 (large tumor suppressor 2)
- Map3k3 (mitogen-activated protein kinase kinase kinase 3)
- Mapk7 (mitogen-activated protein kinase 7)
- Mecom (MDS1 and EVI1 complex locus)
- Med1 (mediator complex subunit 1)
- Med24 (mediator complex subunit 24)
- Mef2c (myocyte enhancer factor 2C)
- Megf8 (multiple EGF-like-domains 8)
- Men1 (multiple endocrine neoplasia 1)
- Mospd3 (motile sperm domain containing 3)
- Mycn (Mycn proto-oncogene, bHLH transcription factor)
- Myl7 (myosin, light polypeptide 7, regulatory)
- Ncoa6 (nuclear receptor coactivator 6)
- Nodal (nodal growth differentiation factor)
- Notch1 (notch 1)
- Nr2f2 (nuclear receptor subfamily 2, group F, member 2)
- Nrg1 (neuregulin 1)
- Pdlim3 (PDZ and LIM domain 3)
- Pkp2 (plakophilin 2)
- Por (cytochrome p450 oxidoreductase)
- Rbp4 (retinol binding protein 4, plasma)
- Rbpj (recombination signal binding protein for immunoglobulin kappa J region)
- Rxra (retinoid X receptor alpha)
- Shc1 (src homology 2 domain-containing transforming protein C1)
- Slc8a1 (solute carrier family 8 (sodium/calcium exchanger), member 1)
- Smyd1 (SET and MYND domain containing 1)
- Tead1 (TEA domain family member 1)
- Tek (TEK receptor tyrosine kinase)
- Tgfb2 (transforming growth factor, beta 2)
- Tgfbr3 (transforming growth factor, beta receptor III)
- Ttn (titin)
- Txnrd2 (thioredoxin reductase 2)
- Ubp1 (upstream binding protein 1)
- Wasf2 (WASP family, member 2)
- Wnk1 (WNK lysine deficient protein kinase 1)
- Xbp1 (X-box binding protein 1)
- Zfp36l1 (zinc finger protein 36, C3H type-like 1)
